Gene list: leading edge membrane
Species: Homo sapiens
Database: Harmonizome dataset COMPARTMENTS Curated Protein Localization Evidence Scores
Description: The portion of the plasma membrane surrounding the leading edge of a motile cell. (Gene Ontology, GO_0031256)
Set type: cellular component
Association: protein-cellular component associations by integrating evidence from manual literature curation
Measurement: association by literature curation

Genes (98):
- SLC39A6 (solute carrier family 39 member 6)
- CIB1 (calcium and integrin binding 1)
- ADGRE2 (adhesion G protein-coupled receptor E2)
- PDE4A (phosphodiesterase 4A)
- PTPRK (protein tyrosine phosphatase receptor type K)
- ARHGEF2 (Rho/Rac guanine nucleotide exchange factor 2)
- IFIT5 (interferon induced protein with tetratricopeptide repeats 5)
- PDE9A (phosphodiesterase 9A)
- PAK1 (p21 (RAC1) activated kinase 1)
- AMPH (amphiphysin)
- PLEKHA1 (pleckstrin homology domain containing A1)
- INPP5K (inositol polyphosphate-5-phosphatase K)
- RIGI (RNA sensor RIG-I)
- MACF1 (microtubule actin crosslinking factor 1)
- CDC42 (cell division cycle 42)
- FERMT1 (FERM domain containing kindlin 1)
- WWC1 (WW and C2 domain containing 1)
- NF2 (NF2, moesin-ezrin-radixin like (MERLIN) tumor suppressor)
- RAC1 (Rac family small GTPase 1)
- SNTG1 (syntrophin gamma 1)
- PPP1R9B (protein phosphatase 1 regulatory subunit 9B)
- CLASP2 (cytoplasmic linker associated protein 2)
- SH3YL1 (SH3 and SYLF domain containing 1)
- KANK1 (KN motif and ankyrin repeat domains 1)
- SCIMP (SLP adaptor and CSK interacting membrane protein)
- FAP (fibroblast activation protein alpha)
- RPS3 (ribosomal protein S3)
- ITGB3 (integrin subunit beta 3)
- ITGB1 (integrin subunit beta 1)
- EPHA2 (EPH receptor A2)
- AIF1 (allograft inflammatory factor 1)
- SPATA13 (spermatogenesis associated 13)
- ARHGAP44 (Rho GTPase activating protein 44)
- DPP4 (dipeptidyl peptidase 4)
- PIP5K1C (phosphatidylinositol-4-phosphate 5-kinase type 1 gamma)
- PIP5K1A (phosphatidylinositol-4-phosphate 5-kinase type 1 alpha)
- ITGAV (integrin subunit alpha V)
- NME1 (NME/NM23 nucleoside diphosphate kinase 1)
- ANTXR1 (ANTXR cell adhesion molecule 1)
- SYNE2 (spectrin repeat containing nuclear envelope protein 2)
- APC (APC regulator of Wnt signaling pathway)
- SYNE1 (spectrin repeat containing nuclear envelope protein 1)
- MYO6 (myosin VI)
- PLEK2 (pleckstrin 2)
- BMX (BMX non-receptor tyrosine kinase)
- DIAPH1 (diaphanous related formin 1)
- VASP (vasodilator stimulated phosphoprotein)
- C2CD5 (C2 calcium dependent domain containing 5)
- ARF4 (ARF GTPase 4)
- APC2 (APC regulator of Wnt signaling pathway 2)
- AKT2 (AKT serine/threonine kinase 2)
- CNTNAP2 (contactin associated protein 2)
- EPS8L1 (EPS8 signaling adaptor L1)
- PACSIN1 (protein kinase C and casein kinase substrate in neurons 1)
- EPS8L2 (EPS8 signaling adaptor L2)
- ROBO2 (roundabout guidance receptor 2)
- SHISA9 (shisa family member 9)
- SGCE (sarcoglycan epsilon)
- LAMP5 (lysosome associated membrane protein 5)
- GPER1 (G protein-coupled estrogen receptor 1)
- PLEK (pleckstrin)
- TPM1 (tropomyosin 1)
- EPS8 (EGFR pathway substrate 8, signaling adaptor)
- FZD3 (frizzled class receptor 3)
- FZD7 (frizzled class receptor 7)
- FZD2 (frizzled class receptor 2)
- FZD1 (frizzled class receptor 1)
- FZD6 (frizzled class receptor 6)
- GABRG2 (gamma-aminobutyric acid type A receptor subunit gamma2)
- TRPV4 (transient receptor potential cation channel subfamily V member 4)
- TIRAP (TIR domain containing adaptor protein)
- SPTBN1 (spectrin beta, non-erythrocytic 1)
- ABCA7 (ATP binding cassette subfamily A member 7)
- SLC1A2 (solute carrier family 1 member 2)
- ITGA8 (integrin subunit alpha 8)
- GRIN1 (glutamate ionotropic receptor NMDA type subunit 1)
- TACR3 (tachykinin receptor 3)
- GABARAPL1 (GABA type A receptor associated protein like 1)
- EPB41L3 (erythrocyte membrane protein band 4.1 like 3)
- EPB41L5 (erythrocyte membrane protein band 4.1 like 5)
- CDKL5 (cyclin dependent kinase like 5)
- CDC37 (cell division cycle 37, HSP90 cochaperone)
- FGR (FGR proto-oncogene, Src family tyrosine kinase)
- PALM (paralemmin)
- ADORA1 (adenosine A1 receptor)
- KCNC3 (potassium voltage-gated channel subfamily C member 3)
- ATF4 (activating transcription factor 4)
- MYO1D (myosin ID)
- OPRD1 (opioid receptor delta 1)
- KCNB1 (potassium voltage-gated channel subfamily B member 1)
- ANK1 (ankyrin 1)
- RHOA (ras homolog family member A)
- MAPK8IP3 (mitogen-activated protein kinase 8 interacting protein 3)
- KCNJ11 (potassium inwardly rectifying channel subfamily J member 11)
- ROBO1 (roundabout guidance receptor 1)
- TWF1 (twinfilin actin binding protein 1)
- PLA2G4F (phospholipase A2 group IVF)
- GRIA1 (glutamate ionotropic receptor AMPA type subunit 1)
